craniotubular dysplasia Ikegawa type
Rattus norvegicus, Alliance of Genome Resources disease annotations

A craniodiaphyseal dysplasia characterized by childhood-onset short stature in association with macrocephaly, dolichocephaly, or prominent forehead that has material basis in homozygous or compound heterozygous mutation in the TMEM53 gene on chromosome 1p34.1.

Identifier: DOID:0112340
Synonyms: CTDI; TMEM53-RELATED CRANIOTUBULAR DYSPLASIA
Parent terms: is a autosomal recessive disease; is a craniodiaphyseal dysplasia
Evidence codes: IEA electronic annotation

Associated genes (1):
- Tmem53 (transmembrane protein 53): implicated via orthology, IEA based on TMEM53 (Hsa), Tmem53 (Mmu)
